Osteoblast_cell_line
Homo sapiens, Enrichr library Jensen TISSUES

Set type: genes or proteins expressed in a tissue or cell type
Resource: http://tissues.jensenlab.org/

Genes (11):
SNHG12, BMP2, PTH, MIR646, BGLAP, SPP1, TNFSF11, TNFRSF11B, RUNX2, IBSP, GDPD2
